Organism: Homo sapiens
Source: Harmonizome
Chemical ligand-receptor interactions curated by experts

DRD2, DRD3 (7-trans-OH-PIPAT)
LPAR4 ([1-bromo-(3S)-hydrox-4-(palmitoyloxy)butyl]phosphate)
CXCR4 ([125I]SDF-1α (human))
FDFT1 (2-({[(3-{[(2E)-3 7-dimethylocta-2 6-dien-1-yl]oxy}phenyl)methyl]carbamoyl}(hydroxy)amino)-2-methylpropanoate)
MC2R (corticotropin zinc hydroxide)
HCRTR1, HCRTR2 (1-(2-bromo-phenyl)-3-((4S 5S)-2 2-dimethyl-4-phenyl-[1 3]dioxan-5-yl)-urea)
RXFP3 (R3-B1-22R)
AVPR1A, AVPR2 (d(CH2)5[D-Tyr(Et)2 Val4 Tyr-NH29]AVP)
CHRM2 ([3H]dimethyl-W84)
FPR2 (MHC binding peptide)
GRM1 (3 5-dimethyl PPP)
PTGDR2 (13 14-dihydro-15-keto-PGF)
SCN8A (β-scorpion toxin Cn2)
OXER1 (5-oxo-20-HETE)
FDFT1 (3-(prop-2-en-1-yl)-4-{3-[(propan-2-yl)amino]propoxy}phenyl propanoate)
ADORA2B (PSB-0788)
P2RY4 (2-amino-uridine-5'-monophosphate)
CHRNA1, CHRNA7, CHRNA9 ([3H]α-bungarotoxin)
P2RY1 (adenosine-3'-5'-bisphosphate)
FDFT1 ((6R 7R)-1-[(4S 5R)-4-(acetyloxy)-5-benzyl-3-methylidenehexyl]-6-{[(decyloxy)carbonyl]oxy}-4 7-dihydroxy-2 8-dioxabicyclo[3.2.1]octane-3 4 5-tricarboxylic acid)
S1PR1, S1PR3, S1PR4, S1PR5 (FTY720-phosphate)
PREP ([(2S 3aS 7aS)-2-(1 3-thiazolidine-3-carbonyl)-2 3 3a 4 5 6 7 7a-octahydroindol-1-yl]-[(1R 2R)-2-phenylcyclopropyl]methanone)
SLC1A1 (L-β-BA)
NR1I2 (pregnenolone-16α-carbonitrile; A nitrile that has formula C22H31NO2. (Chemical Entities of Biological Interest Ontology, CHEBI_35591))
ADCYAP1R1, VIPR1, VIPR2 (BAY 55-9837)
FDFT1 ((pyridin-3-ylmethyl)[(2E 6E)-3 7 11-trimethyldodeca-2 6 10-trien-1-yl]amine)
RXFP2 (INSL3 B-chain analogue)
ECE1 ((2S)-2-(2-benzyl-3-{[(1R)-1-{[(benzyloxy)carbonyl]amino}-2-phenylethyl](hydroxy)phosphoryl}propanamido)-3-(1H-indol-3-yl)propanoic acid)
CHRNA3, CHRNA5 (α-conotoxin-GIC)
NPY2R (N-α-Ac-PYY-(25-36) (rat))

Collection: Guide to Pharmacology Chemical Ligands of Receptors
